Organism: Homo sapiens
Source: DisGeNET, all sources
Class: Pathologic Function

Score 0.3 or more (6):
LPAR1, NFE2L2, OXT, PDGFRA, GRHL3, RDH10

Disease: Fetal Mummification
UMLS: C2718076
